Organism: Caenorhabditis elegans
Source: Alliance of Genome Resources disease annotations
Evidence codes: IEA electronic annotation

Associated genes (1):
- kin-2 (cAMP-dependent protein kinase regulatory subunit): implicated via orthology, IEA based on Prkar1a (Mmu)

Further genes annotated to more specific terms (2):
- kin-1 (cAMP-dependent protein kinase catalytic subunit)
- pde-6 (Phosphodiesterase;putative 3',5'-cyclic phosphodiesterase pde-6)

Disease: primary pigmented nodular adrenocortical disease
An adrenal cortex disease characterized by small to normal sized adrenal glands containing multiple small cortical pigmented nodules.
Identifier: DOID:0060280
Synonyms: PPNAD
Parent terms: is a adrenal cortex disease
Child terms with annotated genes: primary pigmented nodular adrenocortical disease 1 (1); primary pigmented nodular adrenocortical disease 3 (1); primary pigmented nodular adrenocortical disease 4 (1)
